Organism: Bos taurus
Source: Gene Ontology annotations
Aspect: molecular function
Evidence codes: EXP inferred from experiment; IDA direct assay; IEA electronic annotation; ISS sequence or structural similarity

Genes annotated directly (2):
- MGAT4A: enables, EXP PMID:9278430; IDA PMID:9565571; IEA; ISS
- MGAT4B: enables, IEA

GO term: alpha-1,3-mannosylglycoprotein 4-beta-N-acetylglucosaminyltransferase activity
Catalysis of the reaction: UDP-N-acetyl-D-glucosamine + (N-acetyl-beta-D-glucosaminyl-1,2)-alpha-D-mannosyl-1,3-(beta-N-acetyl-D-glucosaminyl-1,2-alpha-D-mannosyl-1,6)-beta-D-mannosyl-R = UDP + N-acetyl-beta-D-glucosaminyl-1,4-(N-acetyl-D-glucosaminyl-1,2)-alpha-D-mannosyl-1,3-(beta-N-acetyl-D-glucosaminyl-1,2-alpha-D-mannosyl-1,6)-beta-D-mannosyl-R.
Identifier: GO:0008454
Synonyms: alpha-1,3-mannosylglycoprotein beta-1,4-N-acetylglucosaminyltransferase activity
Parent terms: is a acetylglucosaminyltransferase activity; is a catalytic activity, acting on a glycoprotein
